Organism: Saccharomyces cerevisiae S288C
Source: Saccharomyces Genome Database phenotype annotations

Genes whose perturbation gives this phenotype (1):
- TRP5 (tryptophan synthase TRP5): null, classical genetics, expression levels of the GLN3 and GNP1 mRNAs do not change in wt cells treated with isobutanol but a PMID:34645498

Phenotype: RNA accumulation: increased (isobutanol)
Parent terms: is a RNA accumulation: increased
